Disease: Bardet-Biedl syndrome 16
Species: Rattus norvegicus
Database: Alliance of Genome Resources disease annotations
Description: A Bardet-Biedl syndrome that has material basis in homozygous or compound heterozygous mutations in the SDCCAG8 gene on chromosome 1q43.
Identifier: DOID:0110138
Synonyms: BBS16
Parent terms: is a Bardet-Biedl syndrome
Evidence codes: IEA electronic annotation

Associated genes (1):
- Sdccag8 (SHH signaling and ciliogenesis regulator SDCCAG8): implicated via orthology, IEA based on SDCCAG8 (Hsa), Sdccag8 (Mmu)
